Organism: Homo sapiens
Source: Harmonizome dataset HMDB Metabolites of Enzymes
Set type: metabolite
Association: protein-metabolite associations by manual literature curation
Measurement: association by literature curation

Genes (108):
PRKCE, DAGLA, CEL, DEF8, PLCE1, AKAP13, LIPF, TNS2, DGKE, UNC13A, KSR2, PRKD3, PLCZ1, PNLIPRP3, DGKQ, PNLIPRP2, STAC3, PLPP3, TRPC7, DAGLB, DGKB, PLCB3, PLCB4, PLCD4, PLPP2,
VAV3, PLEKHM3, PLCH2, PLCD3, PRKCB, PLCG2, PLCB1, VAV2, MOGAT1, UNC13C, PRKD1, PRKCD, SGMS1, ROCK2, PRKCH, BRAF, PLCB2, MYO9B, UNC13B, PCYT1A, CDC42BPA, RASGRP2, MOGAT3, GAL3ST1, ROCK1,
ARHGAP29, LIPG, CDS2, PNPLA3, PNPLA4, LIPE, CDC42BPB, PLCD1, DGAT2, PNLIPRP1, CDS1, PLPP1, GMIP, PRKCZ, PRKCG, PRKCQ, DGAT1, DGKK, RAPGEF2, DGKA, RASGRP4, SLC27A1, DGKD, RAF1, PNLIP,
PITPNM1, AGK, PRKD2, DGKG, DGKH, SGMS2, LPL, MOGAT2, ARAF, CDIPT, AWAT2, TRPC6, ARHGEF2, TRPC3, DGAT2L6, CDC42BPG, RASSF1, CHPT1, PNPLA2, CIT, LIPC, DGKI, PLCG1, AWAT1, ARHGAP45,
PRKCA, PGS1, RASGRP1, PRKCI, PLCH1, KSR1, PLEKHM1, ARHGEF28

Gene set: DG(16:1n7/0:0/22:1n9)
Link: http://www.hmdb.ca/metabolites/HMDB56161
